Organism: Arabidopsis thaliana
Source: Gene Ontology annotations
Aspect: cellular component
Evidence codes: IDA direct assay; IMP mutant phenotype

Genes annotated directly (2):
- DRD1 (SNF2 domain-containing protein / helicase domain-containing protein): located in, IMP PMID:19825650
- HTA6 (histone H2A 6): located in, IDA PMID:24995981

GO term: pericentric heterochromatin
Heterochromatin that is located adjacent to the CENP-A rich centromere 'central core' and characterized by methylated H3 histone at lysine 9 (H3K9me2/H3K9me3).
Identifier: GO:0005721
Synonyms: centric heterochromatin; centromeric heterochromatin
Parent terms: is a heterochromatin; part of chromosome, centromeric region
